Organism: Candidozyma auris
Source: Gene Ontology annotations
Aspect: biological process
Evidence codes: IEA electronic annotation

Genes annotated directly: acts upstream of or within, IEA (7):
B9J08_000317, B9J08_000492, B9J08_000561, B9J08_000790, B9J08_003828, B9J08_004116, B9J08_005030

Further genes annotated to more specific terms (13):
- B9J08_003034
- B9J08_004902
- B9J08_002403
- B9J08_000970
- RAS1 (Ras family GTPase RAS1)
- ELM1
- B9J08_002611
- B9J08_001230
- B9J08_000417
- B9J08_002838
- B9J08_003471
- B9J08_000269
- B9J08_004456

GO term: establishment or maintenance of cell polarity
Any cellular process that results in the specification, formation or maintenance of anisotropic intracellular organization or cell growth patterns.
Identifier: GO:0007163
Parent terms: is a cellular process
Child terms with annotated genes: establishment of cell polarity (4); establishment or maintenance of cytoskeleton polarity (5); establishment or maintenance of bipolar cell polarity (2); establishment or maintenance of cell polarity regulating cell shape (5)
